microRNA: gga-miR-6585-5p
Species: Gallus gallus
Database: miRDB v6.0
Method: targets predicted by MirTarget, scored from 50 to 100; a score above 80 is most likely real

Predicted targets, score 80 to 90 (71):
MLF1, DGKB, ARL11, LANCL3, APLP2, HNMT, ADCY3, MXRA8, KICS2, MACIR, WBP2, CTNNA3, MAP2, DR1, ISCA1, THEMIS, SYT14, PLEKHO2, VRK2, TMEM175, LRGUK, MAN1B1, SLC17A5, CLDN8, EIF2D,
RNPC3, CFL2, FSD1L, PURA, ATPSCKMT, RNF11, TM9SF3, RBM20, LOC770271, GRAMD3, LEFTY1, POT1, GPR63, SHPRH, BRD1, OSBPL11, LCORL, CLDN19, HDHD5, FBXL4, VAMP1, BOLL, CAMK2D, BICD1, TSTD2,
BAG1, ZNF367, SPHKAP, DNAJB4, CCNYL1, MCTP1, DPM1, FUBP1, PLEKHA5, CCDC186, ACSL3, RAB3C, MAST4, C5orf24, XKR6, TRAF3, CDV3, DCAF17, UQCRB, KIF1B, HSPA9

Predicted targets, score 90 to 100 (44):
- ABCB5 (ATP binding cassette subfamily B member 5)
- AMZ2 (archaelysin family metallopeptidase 2)
- ANO1 (anoctamin 1)
- ARRDC3 (arrestin domain containing 3)
- ASB7 (ankyrin repeat and SOCS box containing 7)
- ATG5 (autophagy related 5)
- CD82 (CD82 molecule)
- CNBP (CCHC-type zinc finger nucleic acid binding protein)
- CPQ (carboxypeptidase Q)
- DDX3X (DEAD-box helicase 3X)
- DUSP27 (dual specificity phosphatase 27 (putative))
- ERCC6 (ERCC excision repair 6, chromatin remodeling factor)
- EVC2 (EvC ciliary complex subunit 2)
- FAM126B (family with sequence similarity 126 member B)
- FKBP4 (FK506 binding protein 4)
- FUT9 (fucosyltransferase 9)
- GPC5 (glypican 5)
- GPHN (gephyrin)
- IL18R1 (interleukin 18 receptor 1)
- KDM7A (lysine demethylase 7A)
- LOC428250 (NF-kappa-B inhibitor zeta-like)
- LOC431003 (E3 ubiquitin-protein ligase KCMF1-like)
- MME (membrane metalloendopeptidase)
- MVK (mevalonate kinase)
- NPEPL1 (aminopeptidase-like 1)
- NTM (neurotrimin)
- NUP153 (nucleoporin 153)
- PGR (progesterone receptor)
- PRIMPOL (primase and DNA directed polymerase)
- PTBP3 (polypyrimidine tract binding protein 3)
- SHC3 (SHC adaptor protein 3)
- SLC13A3 (solute carrier family 13 member 3)
- SLC30A6 (solute carrier family 30 member 6)
- SLC39A9 (solute carrier family 39 member 9)
- SOWAHA (sosondowah ankyrin repeat domain family member A)
- SPRYD7 (SPRY domain containing 7)
- SPTBN1 (spectrin beta, non-erythrocytic 1)
- STX2 (syntaxin 2)
- TSNARE1 (t-SNARE domain containing 1)
- TUBB2A (tubulin, beta 2A class IIa)
- USP24 (ubiquitin specific peptidase 24)
- USP40 (ubiquitin specific peptidase 40)
- ZFR2 (zinc finger RNA binding protein 2)
- ZRANB1 (zinc finger RANBP2-type containing 1)

Transcript models since retired from RefSeq, score 80 or more (99):
NM_204907, XM_001233622, XM_003643054, XM_004935124, XM_004935338, XM_004935339, XM_004940192, XM_004941529, XM_004942428, XM_004942430, XM_004949389, XM_004949394, XM_004949690, XM_015274672, XM_015275131, XM_015275154, XM_015275156, XM_015276230, XM_015276923, XM_015279199, XM_015279600, XM_015280301, XM_015280302, XM_015280303, XM_015280304,
XM_015280305, XM_015280389, XM_015280825, XM_015280826, XM_015280827, XM_015280903, XM_015281876, XM_015281877, XM_015281879, XM_015282247, XM_015283854, XM_015283855, XM_015283857, XM_015283859, XM_015283860, XM_015283879, XM_015285553, XM_015285659, XM_015285719, XM_015286869, XM_015286870, XM_015286871, XM_015287541, XM_015287818, XM_015287823,
XM_015288705, XM_015288706, XM_015288956, XM_015288976, XM_015289059, XM_015289068, XM_015289072, XM_015289318, XM_015289319, XM_015289322, XM_015289323, XM_015289325, XM_015289327, XM_015289328, XM_015289329, XM_015289330, XM_015289331, XM_015289332, XM_015289333, XM_015289334, XM_015289339, XM_015289340, XM_015289342, XM_015289456, XM_015289465,
XM_015289467, XM_015289468, XM_015289655, XM_015289957, XM_015291870, XM_015291876, XM_015291883, XM_015291886, XM_015291892, XM_015291896, XM_015291903, XM_015291912, XM_015291924, XM_015291932, XM_015291936, XM_015291953, XM_015291960, XM_015291980, XM_015291988, XM_015292957, XM_015292959, XM_015292960, XM_015292961, XM_015301230
